Leucocyte adhesion defect
Homo sapiens, Enrichr library Rare Diseases GeneRIF ARCHS4 Predictions

Set type: genes associated with a disease
Resource: https://www.ncbi.nlm.nih.gov/gene/about-generif

Genes (200):
ABTB1, ADA2, ADAM8, ADCY7, ADGRE2, ADGRE5, AKNA, ALOX5, AMPD3, ANXA11, AOAH, AP5B1, APOBR, ARAP1, ARHGAP27, ARHGAP30, ARHGAP4, ARHGAP45, ARHGEF1, ARHGEF2, ARPC1B, ARRB2, BCL3, C5AR1, CAPZB,
CASP4, CCR1, CCR5, CD4, CD53, CD68, CDC42SE1, CEBPB, CFP, CHST11, CORO1A, COTL1, CSF2RB, CSK, CTDSP1, CTSA, CTSS, CTSZ, CYBA, CYBB, CYTH1, CYTH4, DOCK2, EFHD2, EHBP1L1,
EHD1, ELF4, ELL, EMILIN2, EVI2B, FCER1G, FERMT3, FGR, FMNL1, FOSL2, FURIN, GBP2, GMIP, GNAI2, GPSM3, GRK2, GRK6, GRN, HCK, HCLS1, HK3, HLA-A, HLA-B, HLA-E, IFNGR2,
IGF2R, IL10RA, IL17RA, IL4R, IL6R, IRF5, ISY1-RAB43, ITGAX, KLF13, LAPTM5, LCP1, LCP2, LGALS9, LILRA6, LILRB2, LILRB3, LITAF, LRP10, LRRC25, LSP1, LYN, MAN2B1, MAP2K3, MAP3K3, MAPKAPK2,
MCL1, MGAT1, MOB3A, MOB3C, MPEG1, MSN, MVP, MYD88, MYO1F, MYO1G, MYO9B, NADK, NBEAL2, NCF1, NCF1B, NCF1C, NCF2, NCF4, NCKAP1L, NFAM1, NFKB2, NINJ1, NLRC5, NOD2, NPL,
OGFR, OSCAR, PARP10, PIK3AP1, PIK3CD, PIK3R5, PILRA, PLAUR, PLCB2, PLEKHO1, PLEKHO2, PPM1M, PPP1R18, PRKCD, PSAP, PTAFR, PTPN6, PTPRJ, RAB35, RAC2, RAPGEF1, RASA3, RASSF5, RELB, RHOG,
RIN3, RNF19B, RPS6KA1, SBNO2, SECTM1, SH3BP1, SHKBP1, SIGLEC9, SIPA1, SIRPA, SLC15A3, SLC43A2, SMAP2, SPI1, SQOR, STAT6, STK40, STX11, STXBP2, SUN2, TAGLN2, TAP1, TBXAS1, TCIRG1, TGFB1,
THEMIS2, TICAM1, TLN1, TLR2, TLR8, TMBIM1, TMEM127, TNFAIP2, TNFRSF14, TNFRSF1B, TNIP1, TRIM25, TYK2, TYMP, TYROBP, UNC13D, UNC93B1, VASP, VAV1, VSIR, WAS, WDR1, WIPF1, ZC3H12A, ZYX
